Organism: Homo sapiens
Source: Harmonizome dataset PFOCR Pathway Figure Associations 2024
Set type: pathway
Association: protein-pathway associations extracted from figures in published literature
Measurement: association by literature curation

Genes (13):
TAB1, TAB3, APC, CD14, MYD88, TAB2, RELB, TF, RHO, TRAF6, SKP2, MKKS, TLR4

Gene set: PMC3082833__F1
During innate immune activation via LPS-LPB-TLR4, a number of factors of the coagulation pathway are activated, creating the cooperative immuno-coagulative response (Pathway Figure Optical Character Recognition, )
Study: PMC3082833
Link: https://pfocr.wikipathways.org/figures/PMC3082833__F1.html
